Gene set: Central Memory CD4-positive, Alpha-Beta T cell - Respiratory System
Species: Homo sapiens
Database: Enrichr library HuBMAP ASCTplusB augmented 2022
Set type: marker genes of a cell type
Resource: https://hubmapconsortium.github.io/ccf-asct-reporter/

Genes (102):
ZAP70, TAGAP, SLAMF6, IL10RA, CST7, CCR5, JAML, CD7, CD247, SASH3, LCP2, DOK2, CCL3, GIMAP6, TRAT1, TRBC2, PYHIN1, ITGAL, IL2RG, KLRB1, CD3E, GNLY, TMEM273, GPR65, ARHGAP9,
IL2RB, FCGR3A, ZNF683, GIMAP7, CD300A, CD244, TRBC1, UBASH3A, CXCR6, GIMAP5, C11orf21, PRF1, CYTIP, RGS1, SAMSN1, CCL4L2, CXCR3, CD3G, BIN2, PIK3R5, TRDC, CD96, CD40LG, GZMK, PTPRC,
IKZF1, SLAMF1, TYROBP, GPR171, SKAP1, IL18RAP, ICOS, TBX21, P2RY10, FGR, THEMIS, SIRPG, SH2D1A, CCR2, PLEK, SCML4, CEACAM21, CCL4, GIMAP4, CD3D, TRBV20-1, MYO1G, NKG7, CCR4, GVINP1,
GPR183, GZMB, RASAL3, TRGC2, CD53, GZMH, PARVG, TRGC1, CD5, SIT1, CD8B, SLA, GZMA, CD48, CD69, CTLA4, PTGDR, ZNF831, CD52, GIMAP1, GRAP2, CD2, TRAC, TIGIT, SNX20,
PTPN7, TRAF3IP3
